# lipid translocation

Organism: Gallus gallus
Source: Gene Ontology annotations
Aspect: biological process
Evidence codes: IEA electronic annotation

The translocation, or flipping, of lipid molecules from one monolayer of a membrane bilayer to the opposite monolayer.

Genes annotated directly: involved in, IEA (11):
ABCA4, PITPNB, ABCA7, ABCA3, PITPNM1, PTCH1, PCTP, ABCA1, PITPNA, PITPNM2, ABCG1

Further genes annotated to more specific terms (42):
ABCA2, ABCB1, ABCB1LA, ABCC1, ANO3, ANO4, ANO6, ANO9, ATG9A, ATP10A, ATP10B, ATP10D, ATP11A, ATP11B, ATP11C, ATP8A1, ATP8A2, ATP8B1, ATP8B2, ATP8B3, ATP8B4, ATP9A, ATP9B, CDC50A, CLPTM1L,
LOC107055991, MFSD2A, P2RX7, PLSCR1, PLSCR5, RFT1, SERINC2, SERINC3, TMEM41B, TMEM63B, TRPC5, VDAC2, VMP1, XKR4, XKR6, XKR7, XKR8

Identifier: GO:0034204
Synonyms: intramembrane lipid transfer
Parent terms: is a lipid transport; is a regulation of membrane lipid distribution
Child terms with annotated genes: glycolipid translocation (1); phospholipid translocation (42); sphingolipid translocation (4)
